Gene list: integral component of Golgi membrane (GO:0030173)
Species: Drosophila melanogaster
Database: FlyEnrichr library GO Cellular Component 2018
Set type: genes annotated to a Gene Ontology cellular component

Genes (20):
CG11857, CG14511, CG32069, CG4293, CG5021, CG7011, Efr, heix, meigo, Papst2, pip, Qsox3, Qsox4, senju, sll, SMSr, Sys1, Unc50, Vti1a, Yif1
